# dihydrofolate reductase activity

Organism: Mus musculus
Source: Gene Ontology annotations
Aspect: molecular function
Evidence codes: EXP inferred from experiment; IBA biological aspect of ancestor; IDA direct assay; IEA electronic annotation; IMP mutant phenotype; ISO sequence orthology; ISS sequence or structural similarity

Catalysis of the reaction: 5,6,7,8-tetrahydrofolate + NADP+ = 7,8-dihydrofolate + NADPH + H+.

Genes annotated directly (1):
- Dhfr (dihydrofolate reductase): enables, IDA PMID:14667810; EXP PMID:19748785; IDA PMID:25980602; IMP PMID:30954686; 7 more

Identifier: GO:0004146
Synonyms: dihydrofolate reduction
Parent terms: is a oxidoreductase activity, acting on the CH-NH group of donors, NAD or NADP as acceptor
